Gene set: hsa-miR-3677-5p
Species: Homo sapiens
Database: Harmonizome dataset TargetScan Predicted Nonconserved microRNA Targets
Link: http://www.targetscan.org/cgi-bin/targetscan/vert_70/targetscan.cgi?mirg=hsa-miR-3677-5p
Set type: microRNA
Association: target gene-microRNA associations predicted using nonconserved miRNA seed sequences
Measurement: association by computational motif search

Genes (315):
DEF8, IL18BP, RECQL5, TMPRSS4, GOLGA2, VSTM1, BACE2, LARP6, ZNF615, MID1, GCC1, IGSF11, CYP27B1, PLAA, RASSF3, SYT10, CMPK1, SEPSECS, RBM24, ANKRD35, GSTM2, COX15, CERCAM, AMZ1, SASH3,
SH3RF2, KBTBD13, PLXNB1, EPOR, ATP11B, ALDH4A1, CLPS, DHRS12, GNPNAT1, BTN2A1, SPG21, TBL2, TMEM54, CCND3, GRM2, JUP, GAB2, ERBB4, ACVR1B, GAL3ST3, EFCAB5, PABIR3, BARHL2, ABT1, CLEC4F,
PATE1, CANX, FTHL17, C8orf33, TPD52L1, NOMO2, NOMO3, NOMO1, ASB11, TOMM22, PPIP5K1, ACTR6, ERAL1, ALS2CL, MEX3A, MSR1, NID1, CA7, TM4SF4, H3-3B, WNT5B, EMC10, FAM161B, CRB2, OGFR,
GPR55, MIB1, PATE4, PAPLN, NIPA2, GPR85, SLC38A3, ZCCHC2, NOM1, LPCAT2, DPY19L2, CFAP298, NSMF, NUDT9, OSBPL8, PPP1R14C, EIF2S2, CCDC126, ORC5, IGF2, LRP2, FBXL17, NCOA2, ST8SIA1, TBC1D24,
CLNK, ERI1, MAP7D3, UBAP2, NECAB3, TENT5B, NCMAP, IRAK1, SIRAL2, ARID3B, LSM12, CCPG1, CSGALNACT2, CPN2, PHF14, HEATR5B, PIKFYVE, TIMM29, BTBD10, CELF6, PLXNA4, CCDC43, NQO1, OSER1, UGT8,
RCC1, KDSR, SIK2, CETN1, CNOT6, ADSS1, PGAP4, COX20, CLCN5, TUT7, DHX58, SOAT1, ARC, ARID4B, ZBTB43, BID, GPR155, SERTAD1, RNF217, MON2, GTPBP1, CILP, CCER1, CORIN, SPTBN1,
AP3M2, ZNF595, NAT10, AARSD1, SYNCRIP, SLC7A1, CLSPN, IL10RB, RAB41, RPS24, SNX21, CDON, CARD8, UNC13C, SLC30A8, KBTBD6, PPP1R3G, HCP5, TCEA1, POPDC2, NEDD4, RHOH, ARL1, EPB41L5, RPS6KA2,
ENPP5, CCDC174, PCGF6, PTDSS1, GPC4, CALN1, USP33, LY6K, BZW2, MOCS1, MRPL10, ZBTB8B, HAL, PAK6-AS1, CNPPD1, BCL6B, EMC1, PDE7A, ATPAF1, ZWILCH, MADCAM1, ODAPH, ANKRD34C, KIF15, GPRC5A,
ACSM1, ZNF554, ZNF23, PRIMA1, CTNS, ICOS, EHD3, TRIM11, HPCAL4, C1QL2, SPIRE2, COA5, FAM219B, MCTS1, CNKSR2, SSR2, UACA, SH3RF3, BCL2L11, MTR, RNASE4, DVL2, IL33, FAM8A1, ERI3,
SYN3, CD44, AQP8, DZIP1L, PRKCH, KIRREL3, LEFTY1, RBMX, LIM2, VPS13D, MAP7D2, RASL12, DISC1, TNFSF11, ADAM33, MORN4, TRIM10, TIMMDC1, KIF17, REC8, GBGT1, EFNB3, RCAN2, TMEM231, TMEM220,
CHD1, DYRK2, SIAH2, PLCB1, EMILIN2, DND1, GAS2, FLNB, KLRG1, UAP1L1, ZKSCAN2, SEC31B, ATG2A, RCCD1, ZDHHC23, TMX1, GYG2, NAP1L1, XIRP2, ZNF469, MIA3, FAS, PACS1, OTULINL, SYT7,
NACC2, GPR20, SNRNP70, TTYH1, CDSN, RPUSD3, PNRC1, RAB2B, EXTL3, LOX, RAD51B, GPR179, SPRR1A, FPR3, INPP5B, EOLA1, CDC14A, SSR3, ZDHHC3, CTDNEP1, ALPK2, ZNF561, MRAS, ADRA2A, SGTB,
NOS2, MET, RHBDL3, STARD8, NECTIN2, ASF1B, ZBTB4, MED27, NCKAP5L, ALAD, ULBP1, NEFH, ENTREP1, ANAPC7, LPIN3
